Organism: Homo sapiens
Source: Alliance of Genome Resources disease annotations
Evidence codes: IAGP association of genotype and phenotype; IEA electronic annotation

Associated genes (2):
- GRHL3 (grainyhead like transcription factor 3): implicated via orthology, IEA based on Grhl3 (Mmu) | implicated, IAGP
- IRF6 (interferon regulatory factor 6): implicated, IAGP | implicated via orthology, IEA based on Irf6 (Mmu)

Disease: Van der Woude syndrome
A syndrome characterized by the combination of lower lip pits, cleft lip with or without cleft palate and cleft palate alone.
Identifier: DOID:0060239
Synonyms: Cleft lip and-or palate with mucous cysts of lower lip; Lip pit syndrome; LPS; PIT; VDWS
Parent terms: is a syndrome; is a cleft palate; is a Cysts; is a Multiple Abnormalities; is a cleft lip
